Organism: Homo sapiens
Source: Enrichr library Rare Diseases GeneRIF Gene Lists
Set type: genes associated with a disease
Resource: https://www.ncbi.nlm.nih.gov/gene/about-generif

Genes (134):
FGFR1 MCL1 TGFB1 DANCR MIR30A MIR10B BCL2L11 HIF1A REST H3C1 POU5F1 CCAT1 IQGAP1 IGFBP2 MIR338 AKT1 NOTCH1 CASP8 ZEB1 TIMP2 GLI1 IL6 MIR124-1 MIR215 MIR29A
TGM2 VEGFA YAP1 MIR128-1 MMP2 MSN E2F1 SOX9 WWTR1 FOXM1 ADAM9 PVT1 SHH MIR124-3 MET NF1 MIR497 FGFR3 IDH1 SALL4 PDCD1 CD274 CD44 PPARA CXCL12
IL13RA2 MAPK1 GJA1 MIR205 ABCB1 MTOR RAC1 PIAS3 PROM1 JAG1 PTEN PLK1 SOX2 MIR155 CASC2 PAK4 EFEMP1 TP53 BMI1 CTNNB1 PAX6 SLC7A11 MIR26B EMP3 GOLPH3
LGALS1 MIR130B EGFR MIR214 ATRX PTGS2 CCL2 MYC NFIA STAT1 BRAF PTCH1 WNT5A EZH2 HGF BECN1 MALAT1 CCND1 BCL2 UCA1 TERT MTHFR MMP9 CCAT2 FAT1
FBXW7 KLF4 CXCR4 PTPN11 ARRB1 PPP1R13L RB1 MIR140 CDH2 MEG3 DNMT1 IDH2 STAT3 CEBPB MIR21 NFE2L2 ALDH1A3 JAK2 MGMT AURKA MTDH FOXO3 BCL2L1 RELA GSK3B
MIR203A MIR186 MIR101-1 OLIG2 MIR217 PKM ERN1 IGF1R MAPK3

Gene list: Glioma
